HOXB9 (homeobox B9)
Homo sapiens, ChEA3 tissue library, upper GI

Content: genes co-expressed with the factor in samples of this tissue

Co-expressed genes (300):
SMIM21, RP11-567G24.1, HNRNPA1P43, VGF, GAPDHP1, MATN3, RPL7P57, RPS15AP36, MTND5P24, HTR5A, SSX6P, NOL8P1, CTD-2282P23.1, STC2, SCML2P1, RP11-61G24.1, FAM27D1, CALCR, ZNF863P, YBX2, CD8B, LPCAT1, GPR61, CTD-2013N17.1, AC004987.9,
RP11-500M8.7, CCT5, TSSK6, HOXD11, VOPP1, ULBP3, RP11-603B24.2, VAX2, GJA3, ATP1B1P1, MSN, NRG1, RPL29P24, SLC9A3P2, NEK2P4, SH3BP4, RANGAP1, RPL21P42, SSU72L5, IRAK1, SCD, STH, EIF5A, C1QL4, RP1-28C20.1,
SRP9P1, RP11-195B21.3, ANXA2P1, AC002400.1, HOXD13, CYP26C1, PSPHP1, TEX19, COL17A1, EGFR, CDH3, SSU72L2, GOT2, HMX1, SLC25A5P5, IQCJ-SCHIP1, RP11-146E13.5, FIBCD1, AL021546.6, SSTR5, DUSP5P1, KRT8P14, EFNA2, KRT8P13, PAX7,
YWHAZP2, ALX4, AJUBA, YBX1P2, RP11-989E6.13, PKM, POTEF, HDGF, INHA, FOXM1, KRT9, COX7CP1, XRCC6P2, CCT5P2, PSMD2, YBX1, TLX1, OLR1, RP5-961K14.1, TIGD3, RP11-262H14.5, FSCN1, MYOF, EIF3B, KRT8P48,
KLK14, PDIA3, GEMIN8P4, PPIAP9, ABHD17AP4, LDHA, CRYBB2, HSPE1P3, SPANXC, MYBL2, RP11-637O19.3, HOXD12, LHX3, NDC1, ACTBP1, LMNA, RP11-5P18.10, RP11-244F12.1, YWHAG, HOXC10, CDC25B, VAV2, NECAB2, SPANXA1, SPANXA2,
ALG1L6P, PXN, KRT18P28, CCT6A, TAGLN2, HNRNPA3P10, AGRN, GAPDHP65, EEF1A1P16, AC018641.7, ARTN, HNRNPA1P26, TPD52L2, UGT1A3, CHCHD2P8, RP11-540B6.2, MTX1LP, CPNE4, RANP1, MYH9, EMX1, GAPDHP69, ITGB4, GARS1, SAPCD2,
EIF4H, GAPDH, GAPDHP38, PPP3R2, BNIP3P11, RP5-850E9.3, SH2D2A, SPANXD, LGALS3BP, RP11-216L13.21, EIF4A1P7, THEM6, AHCY, LHX6, NKX1-2, OXCT2, TPM3, NSUN2, MMP14, FAM201B, KRT74, RPN2, RP4-641G12.4, NSMF, RP11-115A15.2,
PKMP5, NUCLEOLIN, PRNP, RP11-766H1.1, TSSK5P, ANXA2P3, MCM7, TVP23C-CDRT4, UBQLN4P1, PLAU, FAM53A, HSPE1-MOB4, HOXC9, POLD2P1, CHCHD2, KCNJ5-AS1, HNRNPA3P12, PFN1, SLC3A2, PLS3, AC002985.3, KLK6, GTF2IP5, HK2P1, POTEKP,
RP11-61N20.3, SUMF2, KLK4, KRT8P7, ISY1-RAB43, CLSTN1, VSTM5, TAS2R38, CSE1L, RP11-80H5.5, WNT8B, MSANTD3, SENP3-EIF4A1, YWHAZP4, POM121, SCDP1, RANP6, XPOT, KRT8P32, ZNF280A, UCN2, FASN, KDM1A, MARS1, ANKRD63,
CPNE7, HOXC13, AC078899.1, AC104304.4, HTR6, UBL4A, LMNB1, MTHFD2, PLK1, SPR, ADRA1B, SNRPFP1, CPNE1, AC007387.2, PADI3, OAS3, RP11-565P22.6, XRCC6P5, PFKP, G6PD, CAPN1, RP11-1223D19.5, EIF5AP4, XRCC6, ITGA6,
ARF3, LRRC8D, GAPDHP58, FERMT1, PRPS1P2, NUP210, RP11-447H19.1, CCDC87, B4GALT5, KRT8P18, HNRNPA1P8, ELF4, UBTD1, LAMB3, ASS1, RP11-390G14.1, ANLN, SLC7A5, KRT7, YTHDF1, RP11-571M6.15, PABPC1, HSPD1, ZNF488, HSPD1P5,
ALDOA, ESPNL, ACTBP2, CYP2F2P, KRT8P8, TMED10P2, CEP55, PSAT1, GPR75-ASB3, CHCHD2P2, DARS2, AC090945.1, WNT7B, ACTG1P15, RP11-550F7.1, CTSZ, PDCD1LG2, CTD-2033A16.2, RP3-323B6.1, ZNF572, CGB5, SSRP1, EIF4A1P10, PSME2P2, TPX2
